Transcription factor: Esrrg (estrogen-related receptor gamma) (part 1 of 2)
Species: Mus musculus
Database: UniBind robust binding sites
Method: ChIP-seq peaks with a well-placed motif match, within 1000 bases of a transcription start site; from most of the collection's experiments

Genes with a site, most supported first (5194):
Mrpl15, Lypla1, Gm37988, Rb1cc1, ENSMUSG00000090031, Sgk3, Ncoa2, Stau2, Ube2w, Gm38342, ENSMUSG00000102766, Smap1, Sdhaf4, ENSMUSG00000102495, Fam135a, Gm37580, Lmbrd1, Plekhb2, Hs6st1, Gm37335, Kansl3, Gm42417, Cox5b, Unc50, Coa5,
Dnah7b, Nabp1, Hspd1, Hspe1, Mob4, Cflar, Trak2, Stradb, Mpp4, Acadl, Aamp, Pnkd, Zfp142, Bcs1l, Slc4a3, Sgpp2, Ap1s3, Mff, ENSMUSG00000097564, Dner, Mir5126, ENSMUSG00000087538, Ptma, Eif4e2, Ngef,
Neu2, Ugt1a6b, Ugt1a2, ENSMUSG00000088371, Hes6, Cops9, Gpc1, Thap4, ENSMUSG00000101952, ENSMUSG00000097608, Rnf152, Gm17634, Tfcp2l1, Ptpn4, Tmem177, Tmem37, Steap3, Slc35f5, Yod1, Pm20d1, Gm28040, Golt1a, Kiss1, Ppp1r12b, Timm17a,
Kif21b, Gm15850, Tpr, Odr4, Ivns1abp, ENSMUSG00000100954, BC034090, Xpr1, Tor1aip1, Tor1aip2, Prdx6, Fmo1, Fmo2, Gm32569, Tada1, Mpz, Sdhc, Tomm40l, Klhdc9, Fh1, Cox20, ENSMUSG00000086350, Lin9, Enah, Spata17,
Gpatch2, Gm37929, Rcor3, Gm10516, Gm37055, Rmnd1, Dcph1, Mtrf1l, Pcmt1, Aig1, Cited2, Map3k5, 4930405J17Rik, Rpl32l, Aldh8a1, Sgk1, Akap7, Slc60a2c, Slc60a2a, Slc16a10, Gm31992, Amd1, Mettl24, Cd164, Afg1l,
Snx3, Mtres1, Qrsl1, Rtn4ip1, Nus1, Tbc1d32, Smpdl3a, Ddit4, Psap, Aifm2, Supv3l1, 4930507D05Rik, Ccar1, Pbld1, 1110002J07Rik, Gm26576, Nrbf2, Cabcoco1, Ank3, Bicc1, 1700113B09Rik, C730027H18Rik, Cisd1, Gstt2, Mif,
Chchd10, Zfp280b, Dip2a, Gm35721, Pttg1ip, Icosl, Gatd3a, Pdxk, Hacl2, Bsg, Gm25794, Hcn2, Polrmt, Ptbp1, E130317F20Rik, Gpx4, Sbno2, Stk11, Atp5f1d, Midn, Ndufs7, Dazap1, Pcsk4, Reep6, Uqcr11,
Oaz1, Sppl2b, Lsm7, Sgta, Eef2, Hmg20b, Smim24, Gm16104, Nfic, Tle5, Tle6, BC025920, Uqcc6, Nuak1, Gm47962, Hsp90b1, Ttc41, ENSMUSG00000092686, Pah, Chpt1, Nr1h4, Actr6, Bltp3b, Slc25a3, Gm4792,
Mrpl42, ENSMUSG00000111923, Csrp2, Rab21, ENSMUSG00000112301, ENSMUSG00000112539, Ppm1h, Mir8104, Mbd6, ENSMUSG00000092593, Rdh16f2, Atp5f1b, Snord59a, ENSMUSG00000111947, Baz2a, Cs, Coq10a, Gm26347, Mir6917, Dusp18, Gal3st1, Lif, Zmat5, Uqcr10, Nipsnap1,
Ap1b1, Urgcp, Ogdh, Ppia, Tbrg4, Adcy1, Gm11992, Sun3, Upp1, Spred2, Aftph, ENSMUSG00000093168, Ehbp1, ENSMUSG00000077621, B3gnt2, ENSMUSG00000092626, Cct4, Acyp2, ENSMUSG00000085772, Mat2b, Tbc1d9b, N4bp3, D930048N14Rik, Sec24a, Cdkl3,
Vdac1, Hspa4, Slc22a5, Slc22a4, Lyrm7, Slc36a1, Atox1, Galnt10, Larp1, Gm12246, Trim17, H2ac25, H2bc26, ENSMUSG00000106175, Arf1, Snap47, Jmjd4, Rai1, Tom1l2, Mief2, Mir5100, Shmt1, Slc47a1, Akap10, Zswim7,
Ttc19, 2410006H16Rik, Cox10, ENSMUSG00000087497, ENSMUSG00000055134, Rnf227, Mink1, Slc25a11, Rnf167, Zfp3, Rabep1, C1qbp, Aspa, Rap1gap2, Cluh, Rtn4rl1, Rpa1, Smyd4, Mir22hg, Rilp, ENSMUSG00000085088, Myo1c, Crk, Nufip2, Myo18a,
Pipox, Nek8, Tlcd1, Bltp2, Ccnq, Wsb1, Rab11fip4os2, Adap2os, Pex12, Rasl10b, Hnf1b, Mrm1, Ggnbp2, Myo19, Pigw, Ppm1d, Mrps23, Msi2, C030037D09Rik, Pctp, Cox11, Stxbp4, Nme2, Spag9, B230206L02Rik,
Ankrd40, Rsad1, Pdk2, Atp5mc1, ENSMUSG00000078706, Hoxb4, Mir10a, Prr15l, Ppp1r1b, Grb7, Thra, Nr1d1, ENSMUSG00000064491, Stat5a, Psmc3ip, ENSMUSG00000076227, ENSMUSG00000082478, G6pc1, Gm52986, Nags, Hdac5, Mir8101, Mir6930, Slc25a39, Grn,
Fmnl1, LOC115487808, Psmd12, Gna13, Gm11696, Amz2, Prkar1a, Sox9, Atp5pd, Kctd2, Mir3968, ENSMUSG00000085651, Slc25a19, Tsen54, Caskin2, Smim5, Snord1a, Jmjd6, Mettl23, Mfsd11, Srsf2, Cyth1, Rnf213, Mrpl12, Slc25a10,
ENSMUSG00000086929, Mcrip1, Pcyt2, Mafg, Narf, Foxk2, Fn3k, Metrnl, Dnmt3a, Dnajc27, Ncoa1, Pfn4, Fam228b, Rdh14, Trib2, ENSMUSG00000097580, Lpin1, Odc1, Gm22748, Gm49326, Asap2, Id2, Mir6937, Trappc12, Lamb1,
Dld, Ifrd1, Gm7008, Mir1938, Pnpla8, Gm47096, Hectd1, Cfl2, ENSMUSG00000113209, Klhdc2, 4930404H11Rik, D830013O20Rik, Mthfd1, Gm47525, Fntb, Churc1, Susd6, Gm47941, Sipa1l1, Zfp410, Gm47484, Entpd5, Dlst, Jdp2, Gm47863,
Esrrb, Gm22004, Ahsa1, Vipas39, ENSMUSG00000106561, Adck1, Gm5655, 3300002A11Rik, Gpr68, Cpsf2, Ndufb1, Clmn, Glrx5, ENSMUSG00000113722, Ankrd9, Ppp1r13b, Atp5mj, Mir3073a, Mir3073b, Mir203, Tmem179, Akt1, Btbd6, Gm35413, Gtpbp4,
Mplkip, Sugct, Rala, ENSMUSG00000113528, Zkscan3, Pgbd1, ENSMUSG00000085788, H1f2, Gmnn, Acot13, Tdp2, Mrs2, E2f3, Nqo2, ENSMUSG00000088573, Gm29458, Gm47061, Gcnt2, Tmem170b, Sirt5, Gm47805, ENSMUSG00000089211, Kif13a, Fam120a, Ninj1,
Card19, Spin1, Rnf44, Fgfr4, Lman2, Slc34a1, Hnrnpa0, Ubqln1, Hnrnpk, Rmi1, Isca1, ENSMUSG00000089875, Tut7, ENSMUSG00000114354, ENSMUSG00000114490, ENSMUSG00000080666, Gm47585, Cdc14b, 1810034E14Rik, Zfp457, Ndufs6, Mrpl36, Slc6a19, Slc9a3, Exoc3,
Sdha, Ccdc127, Gm47467, 9330111N05Rik, Gm4211, Tmem161b, A230107N01Rik, Cox7c, Atg10, Bhmt, Cwc27, Srek1ip1, Elovl7, Plk2, ENSMUSG00000085204, Ndufs4, Itga1, Gm49395, Nnt, ENSMUSG00000116207, Hmgcs1, Atxn7, Thoc7, Rarb, Gm48162,
Thrb, Nr1d2, Nudt13, ENSMUSG00000114937, Mrps16, Chchd1, ENSMUSG00000097577, Vcl, Comtd1, A430057M04Rik, ENSMUSG00000114288, Ppif, Arf4, ENSMUSG00000090861, ENSMUSG00000114553, Uqcc5, Hacl1, Btd, Gm49387, Ankrd28, Mapk8, A930038B10Rik, Ccser2, Gm48939, Samd4,
ENSMUSG00000115100, 4933429O19Rik, Tep1, Gm26782, Zfp219, Gm49086, Oxa1l, Lrp10, ENSMUSG00000115767, Gm49130, Fgf9, Ephx2, ENSMUSG00000080432, Kctd9, Cdca2, Rhobtb2, Polr3d, Mir320, Fhip2b, Dmtn, Esd, Lrch1, Dnajc15, Vwa8, Wbp4,
Elf1, Tdrd3, Cln5, Tm9sf2, ENSMUSG00000085615, Clybl, Selenop, Rimoc1, Gm2093, ENSMUSG00000087221, Lifr, Ugt3a2, Amacr, Golph3, 1810049J17Rik, Retreg1, Fbxo43, Zfp706, Gm26766, Oxr1, Ebag9, Mtss1, Cyrib, Asap1, Efr3a,
ENSMUSG00000093387, Khdrbs3, Dennd3, Lynx1, ENSMUSG00000100880, ENSMUSG00000101132, Gm37042, Nrbp2, Oplah, Cyc1, Mroh1, Zftraf1, Zfp7, Gm49527, Commd5, Myh9, Txn2, Gm49490, Baiap2l2, Syngr1, Tab1, Tef, Aco2, Phf5a, Ndufa6,
Cyp2d22, Samm50, Prr5, Pim3, Sco2, Cpt1b, Senp1, ENSMUSG00000097150, Pfkm, H1f7, Dnajc22, Tmbim6, Gpd1, Gm16537, Cox14, Gm49495, Atf1, Letmd1, ENSMUSG00000097827, Pou6f1, Slc4a8, Fignl2, Tns2, Atp5mc2, Mir688,
Nfe2, Dnase1, ENSMUSG00000084790, Trap1, Glis2, Dnaja3, Cdip1, Mgrn1, Septin12, Txndc11, Snx29, Cpped1, Rrn3, Mpv17l, Dnm1l, Mapk1, Snap29, Pi4ka, Crkl, Prodh, Dgcr8, Klhl24, Abcc5, Map3k13, Gm15651,
Eif4a2, Bdh1, Gm15743, Ncbp2, Ncbp2as2, Senp5, Tfrc, Itgb5, Fam162a, Mix23, Rabl3, Gtf2e1, Ndufb4, Nr1i2, Cox17, ENSMUSG00000095464, Zdhhc23, Abhd10, Gm8824, ENSMUSG00000102101, Tomm70a, Nit2, Cldnd1, Crybg3, Mrpl39,
Gabpa, Atp5pf, Gm49228, Hemk2, Paxbp1, Atp5po, ENSMUSG00000087190, Mrps6, Slc5a3, Gm49711, Pigp, Ttc3, Vps26c, Dyrk1a, Brwd1, ENSMUSG00000117289, 4930517M08Rik, Rsph3b, Gm49719, Rsph3a, Gm1604a, Mpc1, Qki, Map3k4, 4732491K20Rik,
Gm49926, Sod2, Dact2, Gm34510, Gm5165, Lix1, Srrm2, Eci1, Nherf2, Hagh, Fahd1, Igfals, Spsb3, Nubp2, Mapk8ip3, Ciao3, Mcrip2, Mettl26, Pigq, Rab11fip3, Pgap6, ENSMUSG00000094969, Nudt3, Gm49741, Ilrun,
Fkbp5, Slc26a8, Mapk14, BC004004, Mtch1, Pim1, Gm26885, Tbc1d22bos, Rsph1, Gm49999, Sik1, ENSMUSG00000097305, Brd4, Gm26549, Akap8, Brd2, Rnf5, D17H6S53E, Gm20522, Ddx39b, 2310061I04Rik, Gm16279, Gm6034, H2-T13, H2-T10,
ENSMUSG00000092277, 2410017I17Rik, H2-T7, 1600014C23Rik, F630040K05Rik, Gm41584, Gtpbp2, Tjap1, Ttbk1, Tfeb, Ticam1, Safb, Ndufa11, Vmac, Alkbh7, Nudt12, Ppp4r1, Ndufv2, Akain1, ENSMUSG00000096988, Lpin2, Galnt14, Galm, Arhgef33, Gm10190,
Sos1, Map4k3, ENSMUSG00000054957, Cox7a2l, Mta3, Haao, Gm19696, Zfp36l2, Lrpprc, Ppm1b, 1110020A21Rik, Epas1, Gm1976, Crem, Gm50091, Arhgap12, Mpp7, Abhd3, 4930563E18Rik, Gprasp3, Ankrd29, Cabyr, Kctd1, Zfp24, Fhod3,
ENSMUSG00000054745, Iws1, Proc, Egr1, Hspa9, ENSMUSG00000091842, Ube2d2a, Eif4ebp3, Ndufa2, Ik, Pcdh1, ENSMUSG00000089983, Rnf14, Tnfaip8, Gramd2b, ENSMUSG00000086607, Rps14, Mppe1, Impa2, Afg3l2, Ldlrad4, Ccdc68, Acaa2, ENSMUSG00000088689, Gm23119,
Smad7, Gm20544, Pias2, Atp5f1a, Haus1, Setbp1, ENSMUSG00000098165, Cndp2, Cpt1a, Ndufs8, Ndufv1, Coro1b, Rad9a, Gm30082, ENSMUSG00000117718, Pcx, Slc29a2, Eif1ad, Banf1, 4930481A15Rik, Malat1, ENSMUSG00000043488, Neat1, ENSMUSG00000098974, ENSMUSG00000098986,
Dpf2, Gm42067, Cdc42ep2, Cdc42bpg, Gm50198, Esrra, Fkbp2, Nudt22, Trpt1, Slc3a2, Uqcc3, Fads1, Zfp91, Lpxn, Gm44505, Carnmt1, Zfand5, Fxn, Ak3, Pank1, Gm32081, Pcgf5, A330032B11Rik, Cpeb3, Marchf5,
Exoc6, Gm16470, Blnk, Pgam1, Got1, Slc25a28, BC037704, Sec31b, Actr1a, As3mt, Nt5c2, Slk, Dusp5, Gm50394, Gm32492, Ablim1, Atrnl1, Eif3a, Dennd10, Cdnf, Msantd7, Hspa14, Phyh, Usp6nl, ENSMUSG00000118578,
Atp5f1c, Kin, Gm37520, Rbm17, Il15ra, Fbh1, Ankrd16, Arl5b, Nsun6, Msrb2, Pdss1, ENSMUSG00000069136, Pax8, Tprn, Phpt1, Ubac1, Tmem250, Agpat2, Dync2i2, Tbc1d13, Kyat1, Crat, Ptpa, Fubp3, Abl1,
Gm13427, LOC139307843, Uck1, Swi5, Gm13412, Slc2a8, Garnl3, Zbtb43, Rabepk, Dab2ip, Morn5, Ndufa8, Strbp, Kynu, Acvr2a, Upp2, Gca, Cobll1, Fastkd1, Slc25a12, Pdk1, Atp5mc3, Hoxd8, Mtx2, Nfe2l2,
E030042O20Rik, Med19, Tmx2, Gm28635, Zdhhc5, Timm10, Mtch2, Kbtbd4, Ndufs3, Celf1, ENSMUSG00000075036, ENSMUSG00000087018, Cd82, Gm10804, Gm13905, Abtb2, Caprin1, Depdc7, Emc4, Fmn1, ENSMUSG00000085448, Thbs1, Gm13986, Spint1, Oip5os1,
Tmem87a, Ganc, Zfp106, Tubgcp4, Zscan29, Ckmt1, Pdia3, Catsper2, ENSMUSG00000087767, Ciao1, Tmem127, Stard7, ENSMUSG00000103957, Fahd2a, Mertk, ENSMUSG00000103532, Slc20a1, Gm56350, Idh3b, Lzts3, Cenpb, Ap5s1, Mavs, Rnf24, Gpcpd1,
Tmx4, Mkks, Slx4ip, Gm56450, Zfp133-ps, ENSMUSG00000001768, Naa20, Thbd, Apmap, Tmem74b, Srxn1, Sox12, Snta1, Cbfa2t2, ENSMUSG00000109877, Pigu, Mir695, Trp53inp2, Rbm39, Gm14224, Epb41l1, Rab5if, Ndrg3, Dsn1, Blcap,
Ralgapb, Ppp1r16b, Dhx35, Lpin3, Gm16751, Sgk2, Ctsa, Neurl2, Gm11465, Prex1, Arfgef2, B4galt5, Bmp7, Pck1, Atp5f1e, Osbpl2, Slco4a1, Tpd52l2, Dnajc5, Pex2, Zfand1, Ca2, Ythdf3, ENSMUSG00000048106, Nceh1,
Slc2a2, Eif5a2, 1700112D23Rik, Mynn, Mfn1, Ndufb5, Mrpl47, Trpc3, Afg2a, Nudt6, Gm5148, D3Ertd751e, Sclt1, Ndufc1, Mbnl1, Lekr1, ENSMUSG00000103620, Gfm1, Schip1, Nmd3, Pdcd10, Rapgef2, 6430573P05Rik, Glt28d2, Gm37240,
ENSMUSG00000106508, Arhgef11, ENSMUSG00000093230, Smg5, Pmf1, Mir7011, Msto1, Mtx1, Pbxip1, Ube2q1, 4632404H12Rik, Pi4kb, Cdc42se1, Mllt11, Rprd2, Mrps21, C920021L13Rik, Ciart, Bola1, H2ac21, Gm15444, ENSMUSG00000087610, Hao2, Trim45, Magi3,
Slc16a1, Ddx20, Dennd2d, Dram2, Cept1, Strip1, ENSMUSG00000078604, Atxn7l2, Psrc1, Gm12522, Agl, Cnn3, Gm42929, A530020G20Rik, Cyp2u1, ENSMUSG00000097761, Ppa2, Gm43254, Cisd2, Manba, Rap1gds1, Ssx2ip, Acadm, Cryz, Tyw3,
Bpnt2, Cfap418, ENSMUSG00000106355, Pip4p2, Tstd3, Ndufaf4, Pm20d2, Smim8, Aco1, Ndufb6, Aptx, Nfx1, Galt, Il11ra1, Tesk1, Gba2, Rgp1, Gne, Tomm5, Gm26424, Pgap4, Slc44a1, ENSMUSG00000085654, D630039A03Rik, Txn1,
Hsdl2, Nfib, Zdhhc21, Ttc39b, Gm13273, Tusc1, Gm12684, Pgm1, Cachd1, Jak1, Prkaa2, Gm54246, Ttc22, Acot11, Podn, Coa7, Rnf11, 9630013D21Rik, Faf1, Cmpk1, Gm24045, Cyp4b1, Faah, Lrrc41, Uqcrh,
Tmem69, Ccdc163, Mmachc, Hpdl, ENSMUSG00000086417, Tmem53, Armh1, Zfp691, Ppcs, Zmynd12, Nfyc, Smap2, Pabpc4, ENSMUSG00000087307, Ndufs5, Mycbp, ENSMUSG00000054304, Sf3a3, Thrap3, Zfp362, Ak2, Nhsl3, Ptp4a2, E330017L17Rik, Epb41,
ENSMUSG00000070717, Phactr4, Gpr3, Slc30a2, Pafah2, Rsrp1, Stpg1, Nipal3, Gale, ENSMUSG00000101493, Eif4g3, Camk2n1, Tmco4, Micos10, Klhdc7a, Mir2139, Sdhb, ENSMUSG00000097620, ENSMUSG00000048406, Slc25a34, Ddi2, Vps13d, Zfp933, Fbxo44, Ubiad1,
Mtor, Tmem201, Eno1, Errfi1, 1700045H11Rik, Park7, Klhl21, Gm9768, Espn, Acot7, Mmel1, ENSMUSG00000087437, Nadk, Atad3a, Atad3aos, Ccnl2, Steap2, Dmtf1, Rsbn1l, A630072M18Rik, ENSMUSG00000098903, Kmt2e, 5031425E22Rik, Abcb8, Fastk,
Hadha, Hadhb, Khk, Eif2b4, Snx17, Ppp1cb, Maea, Tmem129, Tacc3, Rnf4, Fam193a, Sh3tc1, Tbc1d14, D5Ertd579e, Adgra3, Gm42460, Sod3, Smim20, N4bp2, ENSMUSG00000106978, Rbm47, Gm26725, Guf1, ENSMUSG00000107291, Atp10d,
Slain2, ENSMUSG00000052154, Clock, Gm7467, Ppat, Paics, Igfbp7, Grsf1, Mob1b, Slc4a4, Bmp2k, Gm9484, Wdfy3, ENSMUSG00000106492, Arhgap24, ENSMUSG00000097877, Spp1, Gm42793, Zfp644, Gm28039, Atp5me, ENSMUSG00000118523, Cplx1, Dgkq, Idua,
Slc26a1, ENSMUSG00000106028, Gtpbp6, Lhfpl7, Sart3, Iscu, Trpv4, ENSMUSG00000086054, Hnf1aos2, Cox6a1, ENSMUSG00000107288, Gm13832, Rab35, 1110006O24Rik, Gm42550, Tesc, Gm9754, Drc10, Tpcn1, Ddx54, Rita1, Tmem116, Atxn2, Sh2b3, P2rx4,
Hpd, Clip1, Gm43797, Gm42838, Bri3bp, Nipsnap2, Rabgef1, Gtf2i, Gtf2ird1, Gm42882, Abhd11, Gm43372, ENSMUSG00000094372, Por, Ywhag, Ephb4, Pcolce, Nyap1, Mir339, Gna12, Wipi2, Atp5mf, Zkscan5, Zfp655, Gsx1,
Gm42883, 2210417A02Rik, ENSMUSG00000108207, Pdk4, Sdhaf3, Gm26774, Asns, C1galt1, Coxfa4, Tmem106b, Lsm8, ENSMUSG00000106874, Ndufa5, Asb15, Calu, Strip2, Chchd3, Atp6v0a4, Fmc1, Gm26008, Ndufb2, Gm16272, Mrps33, Rny3, Zfp777,
AI854703, Gm7932, Cbx3, Mir196b, ENSMUSG00000102373, Hibadh, Gm24355, Inmt, Herc6, Pyurf, Fam13a, Mad2l1, Serbp1, Immt, Gm44771, Mat2a, Particl, Kcmf1, Suclg1, 2310069B03Rik, Rtkn, Bola3, Spr, Cct7, Pradc1,
A430078I02Rik, Gm44386, Copg1, Gm43999, Klf15, Aldh1l1, Tmem43, Chchd4, Ccdc174, Gm44712, Mrps25, Gm44307, Mitf, Creld1, Emc3, Fancd2, Gm43912, Tatdn2, Atp2b2, Tamm41, Wnt5b, Gm5112, Pex5, Tpi1, Gapdh,
Ndufa9, Clec2d, Gabarapl1, ENSMUSG00000097675, Eps8, Ldhb, Etfrf1, Dnai7, Rassf8, ENSMUSG00000085658, Tm7sf3, Mrps35, Ndufa3, Rdh13, Brsk1, Isoc2b, Epn1, Rasl2-9, Zfp787, Gm45841, Zfp444, Zfp954, Clcn4, Mir5620, Bicra,
Mypop, Clptm1, Tomm40, Lncob1, Gm16175, Bcl3, Zfp93, Irgq, Gm53033, Rabac1, Dedd2, Zfp526, Erf, Eid2b, Fbxo17, Ech1, Sipa1l3, Zfp30, Zfp27, Mir7668, Zfp146, Gm5113, Alkbh6, Nfkbid, Cox6b1,
Tmem147, Tmem147os, Hpn, Gpi1, ENSMUSG00000108575, ENSMUSG00000097509, Etfb, Etfbl, Klk1, Aspdh, Emc10, Garin5a, Myh14, 0610005C13Rik, Grwd1, ENSMUSG00000110020, Tmem143, Syngr4, Odad1, Gm45442, Ush1c, Tsg101, Nipa2, ENSMUSG00000087178, Klf13,
Mphosph10, Mcee, Mef2a, Igf1r, Gm29683, Nr2f2, Chaserr, Polg, ENSMUSG00000108599, Anpep, Gm44950, Sema4b, Hddc3, Iqgap1, Pde8a, Btbd1, Mex3b, ENSMUSG00000109383, Stard5, Gm16638, Gm45838, Abhd17c, Gm44996, AI314278, Me3,
ENSMUSG00000092071, Gm44861, Gm45222, Usp35, Kctd21, Ndufc2, Capn5, Chrdl2, Mrpl48, Atg16l2, Arap1, ENSMUSG00000110239, Inppl1, Folr1, Ppfibp2, Gm23100, Ipo7, Zfp143, ENSMUSG00000073867, Swap70, Ampd3, Plekha7, Smg1, 4930583K01Rik, Coq7,
Gde1, Umod, Uqcrc2, Gm45112, Ndufab1, Tnrc6a, Slc5a11, Sh2b1, Mir7059, Sult1a1, Aldoa, Tlcd3b, Sephs2, Gm44729, Zfp768, Zfp629, Nsmce4a, ENSMUSG00000050189, Btbd16, Plekha1, ENSMUSG00000086108, 2310057M21Rik, Pstk, Oat, Fam53b,
Edrf1, Glrx3, Fuom, Sirt3, Psmd13, Ptdss2, Cdhr5, Cend1, Ifitm10, ENSMUSG00000101360, Slc67a1, Nap1l4, Osbpl5, Nadsyn1, Dhcr7, Fadd, Tpcn2, Pex11g, Ccl25, Elavl1, Spaca7b, Slc9d1, Dcun1d2, ENSMUSG00000107742, Gas6,
Coprs, Slc25a15, 1810012K16Rik, Vdac3, Kat6a, Zmat4, ENSMUSG00000109237, Zfp703, Nrg1, Ppp2cb, Gm45817, Trmt9b, Frg1, Slc25a4, Acsl1, Aga, Palld, Atp13a1, Zfp866, Kxd1, Pde4c, Mpv17l2, Ano8, Pgls, Med26,
Tmem38a, Smim7, Gypa, Il15, Scoc, Rnaseh2a, Prdx2, Thsd8, ENSMUSG00000118643, Hook2, Dhps, Dnaja2, Siah1a, ENSMUSG00000074178, Gm45504, Nlrc5, Arl2bp, Cx3cl1, Ciapin1, Coq9, Kifc3, Got2, Cmtm4, Cdh16, Ciao2b,
Gm45725, E2f4, Tppp3, Zdhhc1, Cenpt, Esrp2, 1810019D21Rik, ENSMUSG00000102271, Pdpr, ENSMUSG00000084808, Znrf1, Gm22827, Nudt7, Cmc2, Cenpn, Gcsh, Kcng4, Cotl1, Cox4i1, Emc8, Gm27021, Zcchc14, Gm27030, Zfpm1, Mvd,
Spg7, Afg3l1, Abcb10, Map3k21, Coa6, Tomm20, Pard3, Nrp1, Mir1903, Zfp1006, Msantd4, Mrpl4, Atg4d, Kank2, Ecsit, Acp5, Aplp2, Srpra, Foxred1, Tmem218, Tbcel, Arhgef12, Tlcd5, D630033O11Rik, Usp2,
Hinfp, Slc37a4, Tmem25, Gm48702, Ttc36, Atp5mg, ENSMUSG00000111082, Fxyd2, Gm48135, Sik3, Sdhd, Timm8b, Dlat, Sik2, 2010007H06Rik, Pou2af3, Fdx1, Acat1, Idh3a, Fbxo22, Etfa, Cspg4, Cimap1c, Man2c1, Man2c1os,
Prmt2ip, Cox5a, Islr2, Arih1, Pkm, Fem1b, Gm24526, 2300009A05Rik, Gm16759, Uchl4, Parp16, Slc51b, Rbpms2, Fbxl22, Vps13c, Mindy2, Gm10642, Polr2m, Wdr72, Myo5a, ENSMUSG00000065037, C920006O11Rik, Cox7a2, Snap91, Plscr2,
Dipk2a, ENSMUSG00000102097, ENSMUSG00000085541, Nmnat3, Cep70, Stag1, Amotl2, Aste1, Nek11, Glyctk, Wdr82, Manf, Mapkapk3, Rassf1, ENSMUSG00000102300, Sema3b, Rbm6, Ip6k1, 4930535L15Rik, Apeh, Usp19, Uqcrc1, Glb1, Tmppe, Gm33460,
Xylb, Xirp1, Trak1, Gm47092, Ss18l2, Higd1a, ENSMUSG00000111079, Gm47122, Abhd5, Glod5, Mid1ip1, Cdk16, Slc25a5, Gm14549, Aifm1, Adgrg4, Gk, Fam90a1b, Apoo, Magt1, Cox7b, Pgk1, Trmt2b, Fam199x, ENSMUSG00000098104,
Atp6v1h, Pcmtd1, Adhfe1, Tcf24, ENSMUSG00000104025, Trpa1, Tmem70, Mcm3, Gm20587, ENSMUSG00000101754, Rab23, Ptpn18, Arhgef4, Smim39, Fam168b, 1110002O04Rik, ENSMUSG00000102762, Cnnm4, Gm37909, Cnnm3, Inpp4a, ENSMUSG00000102231, Eif5b, Txndc9, Rnf149,
Il1r1, ENSMUSG00000101299, Pou3f3, ENSMUSG00000060424, Gm20646, Mrps9, Fhl2, Bivm, Wdr75, Gm18303, Cavin2, Gm17767, Gm29453, Gls, Nab1, Coq10b, ENSMUSG00000103030, Spats2l, Casp8, Sumo1, Abi2, ENSMUSG00000077884, Eef1b2, Ndufs1, Ccnyl1,
2810408I11Rik, Fzd5, Map2, Gm16076, Bard1, Igfbp2, Gm9553, Tns1, Prkag3, Ihh, Cnppd1, Ankzf1, Atg9a, Gmppa, Cab39, Gigyf2, Atg16l1, Ugt1a6a, Hjurp, ENSMUSG00000100908, ENSMUSG00000099544, ENSMUSG00000101997, Lrrfip1, Gm19085, Ankmy1,
Dusp28, Stk25, Gm28536, Atg4b, Ing5, Macir, Gm53038, ENSMUSG00000096085, ENSMUSG00000099669, Kdsr, Gm23497, Gm27184, Tmem185b, ENSMUSG00000101224, Cfap221, Dbi, 3110009E18Rik, Ccdc93, Mgat5, Acmsd, Ccnt2, 2900009J06Rik, Gm25384, Gm29597, Gm37084,
Rassf5, Nucks1, Gm38067, Slc45a3, Klhdc8a, Nuak2, F730311O21Rik, Ppp1r15b, Gm26616, Plekha6, Btg2, Adora1, Cyb5r1, Syt2, Gm26783, Nav1, Tnni1, Tmem9, Camsap2, Nr5a2, Atp6v1g3, Nek7, Dennd1b, Gm37045, Rgs2,
ENSMUSG00000096851, ENSMUSG00000097426, Rnf2, 2810414N06Rik, Lamc2, Lamc1, Rnasel, C230024C17Rik, Gm29282, Gm9530, Fam20b, Cryzl2, Gm23528, Ankrd45, Slc19a2, Atp1b1, Gm26685, Gpr161, Mpc2, Pogk, Uck2, ENSMUSG00000102909, Aldh9a1, Mgst3, Uap1,
Gm37748, Uhmk1, 4930500M09Rik, Nos1ap, Gm10522, Apoa2, Dedd, F11r, Igsf8, Tagln2, Opn3, Chml, ENSMUSG00000101746, Spmip3, Adss2, Drc8, Psen2, Gm31728, Gm37033, Acbd3, Cnih4, ENSMUSG00000081214, Gm37542, Tlr5, Dusp10,
1700056E22Rik, Gm34882, Eprs1, ENSMUSG00000097261, Gm37272, ENSMUSG00000104394, Esrrg, Gm55759, Cenpf, Batf3, Ppp2r5a, Gm37432, ENSMUSG00000102246, Lpgat1, ENSMUSG00000089158, G0s2, Camk1g, Gm37334, Zbtb2, Katna1, Ginm1, B430219N15Rik, Zc3h12d, Rab32, Gm5177,
Fbxo30, ENSMUSG00000097007, Phactr2, Nhsl1, Map7, ENSMUSG00000092051, Pde7b, Myb, Gm2467, Slc2a12, Tbpl1, LOC139637970, Vnn1, Stx7, Ccn2, ENSMUSG00000087400, Enpp1, Smlr1, Gm29571, Arhgap18, Ptprk, ENSMUSG00000090126, Rnf146, Gm30698, Ncoa7,
Hddc2, Hdac2, Tube1, Fam229b, Gm31562, Gm16364, ENSMUSG00000111358, Gm25613, Rpf2, Ppil6, Gm47857, Dcbld1, ENSMUSG00000112376, ENSMUSG00000112332, Gcc2, Lims1, Septin10, Sowahc, Mcu, ENSMUSG00000071280, Unc5b, Pcbd1, Lrrc20, D830039M14Rik, Hk1,
Hk1os, Slc25a16, Gm25862, Pbld2, Sirt1, Gm31763, Reep3, 4930543I11Rik, ENSMUSG00000111941, ENSMUSG00000112566, Tfam, Bcr, Upb1, Snrpd3, Gucd1, Ddt, Smarcb1, ENSMUSG00000085468, Pcbp3, Pofut2, Gm10941, Tspear, Pfkl, Cstb, Or7a42,
Plpp2, Cdc34, Rnf126, Tmem259, ENSMUSG00000095615, Gm15122, ENSMUSG00000089228, Mknk2, Dot1l, Timm13, Gadd45b, Zbtb7a, ENSMUSG00000085779, Zfr2, Apba3, Cactin, Fzr1, Nfyb, 1700028I16Rik, Txnrd1, Gm38560, Tcp11l2, Ric8b, ENSMUSG00000112326, Gm15990,
Timp3, ENSMUSG00000112115, Gm19989, ENSMUSG00000054027, Sycp3, Scyl2, 1500026H17Rik, Gm18043, Mir1931, Snrpf, 4933408J17Rik, Ntn4, Ndufa12, Gm16155, Tmcc3, Cep83, Cep83os, Gm48882, ENSMUSG00000112289, Gm33543, Gm47725, Eea1, Gm33981, Atp2b1, Slc6a15,
Tbc1d15, Thap2, Zfc3h1, Cpsf6, Mdm2, Helb, Tmbim4, Lemd3, Gns, Rxylt1, Usp15, ENSMUSG00000099088, Gm9111, Tsfm, Dtx3, F420014N23Rik, Dctn2, Arhgap9, Rdh16, Rdh18-ps, Nabp2, Rnf185, 8430429K09Rik, ENSMUSG00000088519, Inpp5j,
Smtn, ENSMUSG00000088250, Mtfp1, Sec14l2, Castor1, Gm11960, Rasl10a, Gas2l1, Mrps24, Dbnl, Pgam2, Aebp1, Nudcd3, A730071L15Rik, ENSMUSG00000086839, Purb, Zpbp, Fignl1, Gm12009, Lgalsl, ENSMUSG00000088010, Pus10, Pex13, Papolg, ENSMUSG00000084769,
Gm38061, Cpeb4, Fgf18, Pank3, Wwc1, Pttg1, Gm12153, Ublcp1, Cyfip2, Rack1, Trim7, Gm16170, Irgm1, Mapk9, Rasgef1c, Mgat4b, Canx, Rufy1, Zfp354a, Gm12204, Ppp2ca, ENSMUSG00000093006, Uqcrq, Carinh, Acsl6,
Cdc42se2, Gpx3, Anxa6, Slc36a3os, ENSMUSG00000081107, ENSMUSG00000089280, Gm12249, Zfp672, ENSMUSG00000087347, Wnt9a, Nt5m, 4930412M03Rik, Drc3, ENSMUSG00000084273, Flii, Tmem11, Map2k3, Map2k3os, Specc1, Lrrc75a, Mmgt2, Tvp23b, Mir744, Map2k4, Usp43,
Stx8, Cfap52, Slc25a35, Rangrf, ENSMUSG00000084522, Vamp2, Aloxe3, Ybx2, Gabarap, Mir195a, Mir497b, Mir497, Alox12, Cxcl16, Zmynd15, Gm12316, Pfn1, Dhx33, Gm12326, Ankfy1, ENSMUSG00000105756, Tax1bp3, Emc6, Gm12332, Sgsm2,
Mir132, Mir212, Dph1, Slc43a2, ENSMUSG00000109715, Glod4, Mrm3, Gosr1, Blmh, Git1, Phf12, Traf4, Mir7653, ENSMUSG00000064540, Snord4a, Rpl23a, Proca1, Gm11198, Rhot1, Slfn9, Taf15, Appbp2os, Bcas3, Tbx2, Brip1,
Brip1os, Rnft1, Cltc, Dhx40, Ypel2, Gdpd1, Gm11479, Trim37, Gm11491, ENSMUSG00000096205, Mtmr4, Srsf1, Gm11508, Akap1, 4930556N13Rik, Gm23507, Scpep1os, Scpep1, Coil, Hlf, Phb1, Ttll6, Hoxb8, Skap1, ENSMUSG00000075586,
Snx11, Sp2, Scrn2, Kpnb1, Npepps, Gm11592, Srcin1, ENSMUSG00000085586, ENSMUSG00000093004, Mllt6, Cisd3, Psmb3, Arl5c, Stard3, 1700003D09Rik, Pgap3, Rapgefl1, Rara, Krt10, Eif1, ENSMUSG00000091478, Acly, Gm53036, Nkiras2, Ghdc,
Stat5b, Cavin1, Ccr10, Gm11618, Rpl27, Tmem106a, Rdm1, ENSMUSG00000065767, Dhx8, Dusp3, Cfap97d1, G6pc3, Asb16, Atxn7l3, Dcakd, Plcd3, Acbd4, ENSMUSG00000085360, Arhgap27, ENSMUSG00000082706, Tlk2, Cyb561, Gm9910, Taco1, ENSMUSG00000085255,
Gm23645, Tcam1, Tex2, 1810010H24Rik, ENSMUSG00000086078, ENSMUSG00000099630, Wipi1, Abca5, ENSMUSG00000085985, Kcnj16, Cog1, Mtnap1, Vcf1, Rpl38, Btf3-ps13, Rab37, Grin2c, Fdxr, Fads6, Mrpl58, Sumo2, Gga3, Mrps7, Myo15b, Erln,
H3f3b, ENSMUSG00000104857, Gm26413, Fbf1, Acox1, Ten1, Foxj1, Rnf157, Prcd, Snord1b, Snhg20, ENSMUSG00000088529, Mir6516, ENSMUSG00000054418, Usp36, Gm11766, Tepsin, Ndufaf8, 0610009L18Rik, Actg1, Oxld1, Ccdc137, Alyref, Anapc11, Npb,
Sirt7, Mir6936, Notum, Rac3, Fasn, Ccdc57, Csnk1d, Sectm1b, Ogfod3, Hexd, Fn3krp, Rab10os, Wdcp, Atad2b, Kcns3, Platr19, Mycn, Gm48605, Hpcal1, Gm48398, Gm21989, ENSMUSG00000116627, Gm47385, Kidins220, ENSMUSG00000113774,
ENSMUSG00000113669, Rnaseh1, Gm6993, Nampt, Ahr, Gm48236, Ankmy2, Etv1, Strn3, Dtd2, Gm47431, Arhgap5, ENSMUSG00000096349, Psma6, ENSMUSG00000088389, Mipol1, Prps1l3, Sec23a, Gm527, Fkbp3, Fancm, Gm19176, Lrr1, Nemf, Gm18030,
Pygl, F730035M05Rik, Actr10, Psma3, Timm9, 2700049A03Rik, Gm7985, Dhrs7, Gm33929, Gm8075, Wdr89, Max, ENSMUSG00000044062, Plekhd1, S2bpcox16, Synj2bp, Gm17191, ENSMUSG00000091947, Pcnx1, Dpf3, Rbm25, Numb, Riox1, Gm26571, Acot3,
Gm40474, Mideas, Bbof1, Acyp1, Tmed10, Fos, ENSMUSG00000088403, ENSMUSG00000113555, Irf2bpl, Sptlc2, Slirp, ENSMUSG00000079036, Tshr, Cep128, Ptpn21, Gm47109, Gm47139, Gm48381, Ppp4r3a, D130020L05Rik, Ubr7, Gon7, Gm28051, Prima1, Ifi27,
Serpina10, D430019H16Rik, ENSMUSG00000082362, Cyp46a1, Wars1, Wdr25, Gm34667, ENSMUSG00000113361, Dync1h1, Gm35558, Hsp90aa1, Rcor1, Amn, Tnfaip2, Ckb, Trmt61a, 5033406O09Rik, Siva1, Tex22, Crip2, Zfp386, 2810429I04Rik, Gm9973, Pitrm1, Gm48374,
Lgals8, B3galnt2, Ggps1, Arid4b, Gm27043, Cdk13, Stard3nl, Gm42683, Epdr1, Gm47727, Gpx6, H2ac12, ENSMUSG00000104608, ENSMUSG00000104750, H4c8, Gm11335, H4c2, ENSMUSG00000075029, H4c1, H3c1, H1f1, Carmil1, Aldh5a1, ENSMUSG00000086448, Sox4,
Cdkal1, Uqcrfs1, Dusp22, Foxc1, Serpinb9, Bphl, Tubb2b, Psmg4, Slc22a23, Prpf4b, ENSMUSG00000113170, Gm8245, Eci3, Gm40910, Gm48629, Gm48706, Fars2, Lyrm4, ENSMUSG00000100022, Gm47734, Gm46411, Gm47994, ENSMUSG00000114638, Tmem14c, Elovl2,
Smim13, Nedd9, Gm26877, Gm48570, Hivep1, Gm47683, Mcur1, Jarid2, Dtnbp1, Mylip, Nup153, Nhlrc1, Gm37238, Susd3, Iars1, Spata31e3, ENSMUSG00000092648, Sema4d, Gadd45g, Auh, Ror2, Sncb, Dbn1, B230219D22Rik, Pcbd2,
Idnk, Gm48295, Kif27, ENSMUSG00000021557, ENSMUSG00000114526, Naa35, Fbp2, Fbp1, Gm47586, Ptch1, Ercc6l2, Slc35d2, Gm46424, Zfp712, ENSMUSG00000114516, Zfp759, Gm17039, Gm28044, Zfp953, Zfp874b, Zfp729b, Zfp729a, ENSMUSG00000114923, Zfp738, ENSMUSG00000044081
